HEC1A
Homo sapiens, Harmonizome dataset CCLE Cell Line Gene Mutation Profiles

Set type: cell line
Association: gene-cell line associations by mutation of gene in cell line
Measurement: gene mutation by hybrid capture sequencing

Genes (391):
AAK1, ABCA3, ABL2, ACACB, ACVR2A, ADAM17, ADAM28, ADAMTS18, ADAMTS20, ADAMTSL3, ADARB2, ADCK2, ADGRB1, ADGRB3, ADGRG4, AFDN, AFF3, AIFM3, AKAP12, AKAP9, ALDH7A1, ALPK1, ALS2, AR, ARFGEF1,
ARHGEF12, ARHGEF7, ARID1A, ASH2L, ASPSCR1, ATM, ATP10A, ATP8B1, ATR, ATRX, AURKC, AXIN2, BAG6, BAP1, BCL3, BCL9, BCR, BICRA, BMPR2, BRAF, BRD2, BRD3, BRD4, BRSK1, BRSK2,
BUB1, C1QTNF12, CACNB2, CAMKV, CARD10, CARD14, CARD9, CASP2, CASP8, CBL, CCL3, CDC25A, CDC42BPA, CDH11, CDH2, CDH3, CDK18, CDK19, CDK7, CDKL2, CDKL3, CDKL5, CHD5, CHD8, CHL1,
CILK1, CIT, CLK4, CLTC, CLTCL1, COL18A1, COQ8A, CPAMD8, CPNE5, CREB3L2, CSF3R, CTBP2, CTNNB1, CTSL, CUBN, CXCL12, CYFIP1, CYP1A2, CYP1B1, DAPK1, DAXX, DDR1, DHFR, DICER1, DIP2C,
DLC1, DNAH8, DST, DSTYK, EDNRB, EIF2AK3, EIF2AK4, EIF4B, ELK1, EP300, EPHA6, EPHA7, EPHB2, EPHB3, ERBB2, ERBB3, ERBB4, ERC1, ERCC2, ERCC3, EWSR1, EXT1, FANCM, FASN, FER,
FGF1, FGFR1, FKBP1A, FLNA, FLNB, FLT1, FMN2, FMO4, FN1, FNBP1, FOXO4, FRS2, FYN, FZD1, GLG1, GLI2, GLI3, GNAQ, GPHN, GPR87, GRIA3, GRIN2A, GRK5, HDAC6, HECW1,
HERC2, HNF1A, HNRNPH1, HOXD11, HSPA1B, HUNK, IKBKB, IL21R, ILK, INPP4B, INSR, INSRR, ITGB4, ITGB8, ITIH6, ITPR1, ITPR2, JAG2, JARID2, KALRN, KAT6B, KIAA1549, KMT2C, KRAS, KSR1,
KSR2, KTN1, LATS1, LCP1, LPP, LRP1, LRP2, LRRC7, LYN, LZTR1, MAML1, MAML2, MAML3, MAP2K1, MAP2K2, MAP2K3, MAP2K6, MAP3K1, MAP3K10, MAP3K11, MAP3K12, MAP3K13, MAP3K14, MAP3K2, MAP3K20,
MAP3K7, MAP4K3, MAP4K4, MAPK6, MAPKAPK3, MAPKBP1, MAST3, MAST4, MCF2, MCL1, MCM3AP, MCM4, MECOM, MED13L, MERTK, MET, MFSD2A, MLLT6, MRE11, MSH3, MSH6, MSN, MTCL1, MTOR, MUTYH,
MYH11, MYH9, MYLK, MYO18B, NACA, NBN, NCAM1, NCOA2, NEK3, NEK5, NEK9, NEXMIF, NF1, NFKB1, NIM1K, NIPBL, NLK, NLRP10, NLRP6, NONO, NOTCH3, NPM1, NR1H2, NR3C1, NSD2,
NSD3, NTRK1, NUP214, NUTM1, OBSCN, OLFM4, OMD, P4HB, PAK5, PAK6, PAX3, PAX5, PBK, PCDH15, PCM1, PDCD11, PDE4DIP, PDGFRA, PER1, PHIP, PI4KA, PI4KB, PIK3C2A, PIK3C2G, PIK3C3,
PIK3CA, PIK3CD, PIP4K2C, PKN1, PLCG1, PLCG2, PLK1, POU5F1, POU5F1B, PPARD, PRAG1, PRDM16, PRKACA, PRKAR1B, PRKCE, PRKCG, PRKD2, PRKDC, PTK2B, PTPRU, PTTG1, RAD21, RAPGEF2, RARG, RASA3,
RASGRF2, RBL2, RBM15, RECQL4, RGL1, RHOH, RHPN2, RIF1, ROBO2, ROCK2, ROS1, RPL22, RPS6KA2, RPS6KA5, RPS6KA6, RPS6KC1, RPS6KL1, RPTOR, RRM2, SCARA5, SCRIB, SEMA5B, SEPTIN5, SERPINB1, SH3GL1,
SHC1, SIRAL2, SLC22A15, SLC22A3, SLC29A1, SMAD4, SMARCA4, SMURF1, SNRK, SORL1, SP110, SPEG, SRPK1, SRSF3, SSU72, STAT5A, STIL, STK25, STK32B, STK38, STRADA, TAF1L, TAOK2, TAOK3, TBCK,
TCF12, TENM1, TET1, TFR2, TGFB3, TLK2, TLR3, TLR9, TMPRSS2, TNFRSF1B, TNFRSF4, TOPBP1, TP53, TP53BP1, TRIM36, TRIO, TRIP11, TRPM8, TRPS1, TRRAP, TTBK1, TTK, TTN, TXK, UBE2O,
UBR5, VEGFC, VEGFD, VPS13B, VRK2, WAS, WEE2, WIF1, WNK3, WT1, XPA, XPO5, ZAP70, ZBTB16, ZNF384, ZNF423
